# pod

Organism: Homo sapiens
Source: Harmonizome dataset TISSUES Text-mining Tissue Protein Expression Evidence Scores
Set type: tissue
Association: protein-tissue associations from automated text-mining of biomedical literature
Measurement: association by text-mining

A dry dehiscent pericarp or fruit that is composed of one or more carpels; especially: legume. (BRENDA Tissue and Enzyme Source Ontology, BTO_0001095)

Genes (50):
BCL2L11 CAGE1 OPN1LW OPN1MW2 OPN1MW PODN DAND5 DDX6 SLC7A11 SYNPO BMP2 KRTAP1-3 KRTAP1-1 CTBP2 MRC1 MEGF6 MC5R HOPX IL31RA RUNX1T1 EMP1 MC3R ALB PARK7 CD79A
TGFB3 SKAP2 DEFB1 PTGDR TCHH TRAC P2RX1 NLE1 CSN1S1 LEP SLC25A16 HEXA NPHS2 IVD SLC17A5 GNAS F10 KLKB1 EDNRB MMP12 LRP5 CYP7A1 POR IDH2 TSPO
